DRAXIN (Homo sapiens): relations recorded in curated interaction databases

DRAXIN interacts with NTN1 (IntAct) [PMID 26190107]; NTN3 (IntAct) [PMID 26190107].